# mmu-miR-146a

Organism: Mus musculus
Source: miRecords validated targets

Validated targets (4):
- Irak1 (interleukin-1 receptor-associated kinase 1): PMID 18791161
- Fas (Fas cell surface death receptor): PMID 20656888
- Irak2 (interleukin-1 receptor-associated kinase 2): PMID 19596990
- Notch1 (notch 1): PMID 21730286
